Organism: Homo sapiens
Source: Harmonizome dataset GAD Gene-Disease Associations
Set type: disease
Association: gene-disease associations curated from genetic association studies
Measurement: genetic association by data aggregation from genome-wide association and other genetic association studies

Genes (19):
HLA-DQA1, HLA-DQB1, HLA-DRB1, KIR2DL1, KIR2DL2, KIR2DL3, KIR2DL4, KIR2DL5A, KIR2DP1, KIR2DS1, KIR2DS2, KIR2DS3, KIR2DS4, KIR2DS5, KIR3DL1, KIR3DL2, KIR3DL3, KIR3DP1, KIR3DS1

Gene set: vogt-koyanagi-harada syndrome
disease cluster belonging to disease group immune (Genetic Association Database)
